microRNA set: Rp2
Species: Mus musculus
Database: miEAA, miRTarBase mature

microRNAs (14):
- mmu-miR-290a-5p
- mmu-miR-3470b
- mmu-miR-1896
- mmu-miR-669b-5p
- mmu-miR-292a-5p
- mmu-miR-5101
- mmu-miR-3064-5p
- mmu-miR-3085-3p
- mmu-miR-129-1-3p
- mmu-miR-5125
- mmu-miR-3110-5p
- mmu-miR-1960
- mmu-miR-129-2-3p
- mmu-miR-3087-3p
